Organism: Homo sapiens
Source: Enrichr library Rare Diseases AutoRIF Gene Lists
Set type: genes associated with a disease
Resource: https://amp.pharm.mssm.edu/geneshot/

Genes (13):
SLC2A4 SHBG GCA ARPC3 BCL2 RBP4 MARCO TNF ASL IGF1R BMP4 TG GLA

Gene list: Abdominal obesity metabolic syndrome
